# vulval cell

Organism: Caenorhabditis briggsae
Source: WormBase anatomy annotations

Constituent cell of a hermaphrodite vulva.

Genes expressed here (1):
- CBG02702 (Protein CBG02702): WBPaper00044493

Further genes annotated to more specific terms (1):
- Cbr-hda-1 (Protein CBR-HDA-1)

Identifier: WBbt:0007831
Synonyms: vulval epithelial cell
Parent terms: is a epithelial cell; part of vulva
Child terms with annotated genes: vulA (1); vulB1 (1); vulB2 (1); vulD (1)
